Organism: Homo sapiens
Source: Harmonizome dataset DisGeNET Gene-Disease Associations
Set type: disease
Association: gene-disease associations curated from genetic association studies
Measurement: genetic association by data aggregation from genome-wide association and other genetic association studies

Genes (633):
APP, GNB3, TNFSF14, FLT4, CDKN2A, GTF2E2, APOA1, TIMP2, C5, PLA2G12A, NLRP3, LCN9, TP53, MEFV, FZD4, IL21, LTB4R, PRPF31, PARP1, LIPC, HLA-DPB1, CYP27A1, EXOC3L2, MAPK3, CCR2,
CRYAB, NPLOC4, ARIH2, EFEMP1, PPARG, LRRTM4, TRA2B, NCAM1, PLEK, FCGR3A, ECM1, TLR2, CFP, GEMIN2, FCGR3B, BEST1, CRB1, CXCL5, VIM, ANGPTL2, RAX2, CXCL9, CXCL8, PILRA, CCL22,
ABCA4, DDIT4, ATP6V0D1, C4BPA, FABP5, COL4A3, CD28, TDRD9, NMNAT1, GPX3, SLC2A1, TFRC, AIF1, ASPM, UBE3D, NECTIN2, IGF1R, P2RX7, CD93, CDHR1, ALDH3A2, FMOD, UNG, FSCN2, AHR,
CCL13, HIC1, MYDGF, ALB, ADIPOR1, ARMC9, TSPO, ACAT2, ZFP36, GSTM2, PPT1, CYP2R1, PITPNM3, CST3, XIAP, TRAF6, UGT2B17, AIMP2, TSPAN7, RNF113A, STC1, ADIPOR2, HLA-G, BBS5, KCNT2,
VSX1, PELI3, HGS, IL17D, IFNG, RREB1, ANPEP, ABCA7, IL6, ABCA1, EGF, CNN2, RENBP, DMRT1, HYLS1, XCL1, CD59, MTOR, RIPK1, MYRIP, SERPINF1, RAD51, VWF, OTX2, KIDINS220,
PIK3CB, ANG, GDF2, ELN, XRCC1, C2, SLPI, GAST, ACTB, GPR75, SESN2, RBM45, LPL, GDF6, PAGR1, IL6ST, AKR1A1, AGER, IL23A, PNPLA2, RGS10, MERTK, DIAPH2, CXCR4, POLR2B,
HS3ST4, HLA-A, SMUG1, IMPG1, WNT7A, TLR10, SLC11A2, ARMS2, APOE, AKT2, LAMP2, SAXO6, IL1B, TLR1, MMP14, TTC8, CXCL13, GSTK1, NPHP1, CHST6, CNTF, TTN, WNT7B, DCP1B, NOTCH4,
P4HTM, NLRP1, AGT, NR2E3, RLBP1, IL2RA, HMOX2, ATXN7, TMEM97, HLA-B, SLCO1B1, IL27, CLU, MAN2B1, GRK5, KEAP1, HPGDS, ABCB6, SCAPER, USP6, CFHR1, LAMA3, PRCD, C4BPB, CDH7,
OCA2, ITM2B, AHSA1, EPHX1, CYP2C19, PDE5A, GCLM, NAT2, IFT54, PON2, PARP12, TBPL1, TGFBR1, AMD1, HSPH1, PEX1, SYN3, IL2RG, GAS6, RTEL1, FCN2, SYCE1, HLA-C, PRPH, MMP7,
NELFE, SCAF11, GSR, RHO, SLCO6A1, DNASE1, RORA, EDF1, BBS9, KIR3DL2, PEA15, CXCL10, SOD2, ACAT1, MMP2, VEGFD, ANGPT2, ACE, IL22, SRPK2, MYO5A, SST, AQP1, F10, HSPG2,
XYLT1, COL8A1, CNR1, TST, CXCL6, HMGB1, SERPINE1, GSTP1, RNF19A, TIMP1, PLXNA2, RPE65, HIF1A, DECR1, PTX3, GABPA, FGF21, GSTT1, ARNT, CGRRF1, XYLT2, STING1, HSPA4, FECH, ICAM1,
DMBT1, ALDH1A2, HDAC11, PBX2, MPLKIP, ROS1, CACNA1C, TLR4, CASP8, NHERF2, TFR2, ABCC6, IGFBP7, HLA-DQA1, CCL2, GTF2H1, GNGT2, IGF1, TRPM1, VTN, FN1, FADS1, MTTP, ZEB2, TGFBR2,
CTNNB1, CCL11, FPR1, ABCG1, IL2, CRYBB1, THBD, BDNF, TF, PIK3CG, MYOG, DMD, LRPPRC, WHR1, GSTM5, GCLC, TTPA, SELL, HERC1, REST, RDH5, B3GLCT, SEMA3E, OSBP2, TBK1,
CDH3, IL15, PPARGC1A, CD36, NUP62, TXN, CNGB3, LPA, THBS1, HAMP, ANGPT1, BBX, EZR, CRK, CD5L, NALF2, SCARB1, SET, RP1L1, PIK3CA, MMP9, MMP3, E2F2, PPARD, MFSD8,
CASP5, TREM2, CCR3, POSTN, VEGFA, ATG7, METAP2, IL17RC, FCGR2A, ZFYVE26, MFGE8, CFD, CEP78, VEGFC, MAPK14, MT-ND2, PCDHGA12, KIR2DS1, ERCC3, MUTYH, SPG11, GTF2H5, MMP20, FKBPL, MT2A,
AOC3, SERPING1, CFI, IL1A, ATP6AP2, SUCNR1, MMP13, TNF, ROBO1, KLF5, FGD6, IL33, ERG, LCN2, CAPN5, LAMP1, P2RX4, CALR, ACVRL1, FUT6, APOB, TXNIP, CDKN1C, ATM, FOSB,
SOD1, PLEKHA1, HTRA1, G6PD, CP, TSHZ1, GALNS, HMCN1, CALCR, FTCD, SKI, CLUL1, FILIP1L, TGFB1, HLA-DQB1, KHDRBS1, CHI3L1, CD200, FBN2, F3, HEPH, ITGAM, PRPH2, HP, ANGPTL4,
MMP1, MGST1, ESR1, EYS, RFC2, CYP21A2, SPHK1, TRPM3, CAV1, BMP4, FLT1, CIAO3, ETS1, IL10, ALDH5A1, CAT, SLURP1, CFHR3, LRP5, ADIPOQ, BCL2, IMPG2, GHSR, GTF2H4, CXCL12,
CRYBB2, F9, CXCR5, ADM, PPP1R11, LOXL1, PLG, PROK1, DICER1, MAPK8, STAT3, SKIC2, MME, BCO1, NR1H3, TEP1, DKK1, ACAD10, LGALS1, AGTR1, NFE2L2, CRX, SGCD, IMPDH1, RAD51B,
SUCLA2, HDAC9, C1QTNF5, CFH, MBL2, FGFR1, CYP24A1, ICOS, RPE, TGFB2, GSTM1, CFHR5, AGBL4, GUCA1A, COL18A1, HMOX1, MDM2, CCR1, DCTN4, SCD5, WDCP, XPR1, MCUB, SEMA3A, BHLHE22,
TNMD, MIA3, TERF2, PGF, OPTC, PON1, KIR3DL1, CRP, MFRP, ABCG2, ERCC6, MYOM2, ARHGAP21, CA13, DLGAP1, EPAS1, CYP1A2, C9, TNC, NOS2, FGF2, TNFRSF10A, KRT8, RDH8, BMP6,
IL17A, MASP1, APOM, PTEN, CXCL1, KDR, FNDC1, CD40, ROM1, DPF3, HLA-DRB1, SELE, CASP1, ERCC2, SEMA4A, NOP56, MAPK1, SELP, FBLN5, CTRB1, FRK, GEM, RGR, REG1A, CFHR4,
C3AR1, FADS2, SRL, RPGR, TLR7, HSD11B1, POLDIP2, SRM, CACNG3, TNXB, MAP4K1, CXCL11, PPARA, ACO1, GRAP2, CYP46A1, SERPINB8, NGF, PIK3CD, CD34, MNAT1, PROM1, ELAVL2, KERA, C3,
DAPL1, MAP2, TIMP3, IL13, F2, PLCG2, GSTZ1, TOMM40, MYO7A, RS1, NQO1, ISG20, CHMP2B, EPO, SIRT1, RPGRIP1, SQSTM1, ABHD2, FTMT, CFB, NOA1, IL17RA, LRP6, SLC16A8, IL18,
CDKN2D, ZCWPW1, PRSS50, SGSM3, C4A, SLC6A8, CAPG, FGFR2, OGG1, COL10A1, TLR3, MARK4, CX3CR1, NT5DC1, CD55, CFHR2, ANO10, ELOVL4, CCNQ, VLDLR, CTNNA1, IL27RA, CETP, RAP1A, FHL1,
PLTP, SERPINA1, GHRL, CX3CL1, CLN3, SETD2, CTRB2, CD46

Set: Age Related Macular Degeneration
A degeneration of macula and posterior pole that is characterized by a loss of vision in the center of the visual field (the macula) resulting from damage to the retina and resulting in blurring of the sharp central vision. (Human Disease Ontology, DOID_10871)
Link: https://www.disgenet.org/browser/0/1/0/C0242383
